Organism: Mus musculus
Source: miEAA, GO Annotations indirect mature

microRNAs (2):
mmu-miR-125b-5p, mmu-miR-15a-5p

microRNA set: apelin receptor binding (GO:0031704)
